Organism: Homo sapiens
Source: DGIdb

Targets (5):
- PPP2CA (protein phosphatase 2 catalytic subunit alpha): inhibitor; ChEMBL, TTD
- PPP2CB (protein phosphatase 2 catalytic subunit beta): inhibitor; ChEMBL
- PPP5C (protein phosphatase 5 catalytic subunit): inhibitor; ChEMBL
- PTPA (protein phosphatase 2 phosphatase activator): TTD
- TP53 (tumor protein p53): JAX-CKB

Compound: LB-100
